actin polymerization-dependent cell motility (GO:0070358)
Mus musculus, miEAA, GO Annotations indirect mature

microRNAs (14):
- mmu-miR-466f-3p
- mmu-miR-467f
- mmu-miR-351-5p
- mmu-miR-344-3p
- mmu-miR-7229-3p
- mmu-miR-7042-5p
- mmu-miR-125b-5p
- mmu-miR-466q
- mmu-miR-669c-3p
- mmu-miR-26a-5p
- mmu-miR-672-3p
- mmu-miR-125a-5p
- mmu-miR-301b-3p
- mmu-miR-344c-3p
